Gene set: EGF
Species: Homo sapiens
Database: Harmonizome dataset Pathway Commons Protein-Protein Interactions
Description: epidermal growth factor. This gene encodes a member of the epidermal growth factor superfamily. The encoded protein is synthesized as a large precursor molecule that is proteolytically cleaved to generate the 53-amino acid epidermal growth factor peptide. This protein acts a potent mitogenic factor that plays an important role in the growth, proliferation and differentiation of numerous cell types. This protein acts by binding the high affinity cell surface receptor, epidermal growth factor receptor. Defects in this gene are the cause of hypomagnesemia type 4. Dysregulation of this gene has been associated with the growth and progression of certain cancers. Alternate splicing results in multiple transcript variants.[provided by RefSeq, May 2010] (NCBI Entrez Gene Database, 1950)
Link: http://www.ncbi.nlm.nih.gov/gene/1950
Set type: interacting protein
Association: protein-protein associations from low-throughput or high-throughput protein-protein interaction data
Measurement: association by data aggregation

Genes (192):
ABI1, ABI2, ADAM10, ADAM12, ADAM17, AKT1, AKT2, AKT3, AMPH, ARF4, ARF6, BAD, BAIAP2, BAX, BCR, BLK, BRK1, BTK, CALM1, CAV1, CBL, CBLB, CD247, CD28, CD3G,
CD80, CD86, CDC42, CDH1, CEP43, CHMP3, CNTRL, CPM, CPSF6, CSK, CTNNA1, CTNNB1, CTNND1, CTSD, CUX1, CYFIP2, CYTH2, DNM1, DUSP3, EDN1, EDNRA, EGFR, EMD, EPN1, EPS15,
EPS8, ERBB2, ERBB3, ERBB4, FCGR1A, FCGR2A, FCGR3A, FGF1, FGF10, FGF16, FGF17, FGF18, FGF19, FGF2, FGF20, FGF22, FGF23, FGF3, FGF4, FGF5, FGF6, FGF7, FGF8, FGF9, FGFR1,
FGFR1OP2, FGFR2, FGFR3, FGFR4, FGR, FNBP1, FYN, GAB1, GAB2, GRAP2, GRB2, GRK2, HCK, HDAC6, HGS, HRAS, IGHG1, IGHG2, IGHG3, IGHG4, IGKC, IGKV1-5, IGKV4-1, IGLC1, IGLC2,
IGLC3, IGLC6, IPCEF1, ITGA1, ITGA6, ITGB1, ITGB4, ITK, JUP, KL, KLB, KRAS, KSR1, LAT, LAT2, LCK, LCP2, LMNA, LMNB1, LRIG1, LRRFIP1, LYN, MAP3K1, MAPK10, MAPK3,
MAPK8, MAPK9, MTOR, MYO18A, NCKAP1, NRAS, NRG1, PAG1, PCGF2, PCOLCE, PDPK1, PIK3CA, PIK3CB, PIK3R1, PIK3R2, PLCG1, PLCG2, PPP2CA, PPP2R1A, PPP2R2A, PRKCD, PRKCZ, PRKRA, PTPN1, PTPN11,
PTPN2, PXN, RAB5A, RAC1, RB1, RHOA, RPS6KA5, S100A4, SH3GL2, SH3KBP1, SHC1, SLC9A1, SOS1, SPRY1, SPRY2, SRC, SREBF1, STAMBP, STAT1, STAT3, SYK, SYNJ1, TEC, TRIM24, TSG101,
TXK, UBE2D1, UBE2D2, UBE2D3, UBE2I, USP6NL, USP8, VAV1, VAV2, VAV3, VTN, WASF1, WASF2, WASF3, YES1, ZFYVE28, ZMYM2
